Organism: Mus musculus
Source: MSigDB 2026.2.Mm, Mammalian Phenotype Ontology

Members (21):
Clstn3, Kalrn, Bckdk, Cdh2, Cacng2, Hgsnat, Cd44, Iqsec3, Cyfip2, Slc17a7, Trip12, Cplx1, Fgf22, Slc17a6, Cadps, Lrfn2, Men1, Kctd13, Dact1, Mecp2, Jade2

Set: MP_DECREASED_MINIATURE_EXCITATORY_POSTSYNAPTIC_CURRENT_FREQUENCY
decrease in the number of occurrences of miniature excitatory postsynaptic currents per unit time
Exact source: MP:0014376
